Set: sorting endosome
Species: Homo sapiens
Database: Harmonizome dataset COMPARTMENTS Text-mining Protein Localization Evidence Scores
Description: A multivesicular body surrounded by and connected with multiple tubular compartments with associated vesicles. (Gene Ontology, GO_0097443)
Set type: cellular component
Association: protein-cellular component associations from automated text-mining of biomedical literature
Measurement: association by text-mining

Genes (98):
REP15, TF, RAB15, EEA1, FCGRT, TFRC, RFFL, RAB4A, SNX17, RAB5A, DYNC1LI1, ARF6, HLA-DMB, RAB11A, OCIAD1, USP8, SNX1, BLOC1S1, DYNC1LI2, IGF2R, GGA3, RUFY1, LAMP1, SLC20A1, SYNGR2,
KIF13A, GGA1, CLEC4C, SERPIND1, MICALL2, RAB22A, AAK1, VPS35, CD1E, SNX4, STAB1, SNX3, NUMB, RAB34, SVIL, HLA-DMA, CBL, LDLR, PIGR, SNX5, ARF3, VAMP3, EGFR, HGS, WNK4,
SNX2, CCR4, GGA2, VPS36, DRD3, CD63, PIGA, RAB35, LYST, TGOLN2, STX16, RAB13, VPS29, USE1, LNPEP, EHD1, WASH7P, WASH6P, WASHC1, GIPC1, RHOQ, RAB10, ASGR2, ASGR1, CD1B,
BDP1, NPC1L1, PROCR, MYO1B, RAP2B, SAR1A, HLA-E, RAB1B, STAB2, MYO5B, CD59, KLRC1, LAMP2, DAB2, M6PR, KLRD1, S100A10, ARF1, FPR1, APPL1, NOTCH1, SORT1, INS
